Organism: Homo sapiens
Source: miEAA, miRWalk GO mature

microRNAs (17):
- hsa-let-7b-5p
- hsa-miR-100-5p
- hsa-miR-10b-5p
- hsa-miR-132-3p
- hsa-miR-16-5p
- hsa-miR-192-5p
- hsa-miR-215-5p
- hsa-miR-26b-3p
- hsa-miR-26b-5p
- hsa-miR-335-5p
- hsa-miR-34a-5p
- hsa-miR-378a-5p
- hsa-miR-615-3p
- hsa-miR-769-5p
- hsa-miR-92a-3p
- hsa-miR-93-5p
- hsa-miR-99a-5p

microRNA set: GO0006071 glycerol metabolic process
